positive regulation of mononuclear cell proliferation
Sus scrofa, Gene Ontology annotations

Any process that activates or increases the frequency, rate or extent of mononuclear cell proliferation.

Identifier: GO:0032946
Synonyms: up regulation of mononuclear cell proliferation; up-regulation of mononuclear cell proliferation; upregulation of mononuclear cell proliferation
Parent terms: is a regulation of mononuclear cell proliferation; is a positive regulation of leukocyte proliferation
Regulates: positively regulates mononuclear cell proliferation
Child terms with annotated genes: positive regulation of lymphocyte proliferation (68)
Aspect: biological process
Evidence codes: IEA electronic annotation

Genes annotated directly (3):
- CSF1 (colony stimulating factor 1): involved in, IEA
- IL12A (interleukin 12A): involved in, IEA
- IL12B (interleukin 12B): involved in, IEA

Further genes annotated to more specific terms (66):
AGER AIF1 ANXA1 CCDC88B CCR2 CD1D CD24 CD276 CD28 CD320 CD38 CD3E CD40LG CD6 CD74 CD81 CLCF1 EPHB2 FGF10 GPR183 HAVCR2 HHLA2 ICOSLG IGF2 IGFBP2
IL15 IL18 IL1A IL1B IL21 IL23A IL2RA IL6 IL6ST IRS2 JAK2 KDSR LEP LOC100158069 LOC110255300 LOC110258578 MEF2C MIF NCK1 NFATC2 PTPN22 PTPRC RASAL3 SASH3 SHH
SLA-DMB SLAMF1 STAT5A STAT5B TFRC TLR9 TMIGD2 TNFRSF13C TNFSF13 TNFSF9 TRAF6 TYK2 VCAM1 XCL1 ZP3 ZP4
